Compound: 8R-lisuride
Species: Homo sapiens
Database: DSigDB
Evidence: PubChem bioassay activity

Targets (1):
- VDR (vitamin D receptor): Potency 39.8107 uM
